Organism: Xenopus tropicalis
Source: Alliance of Genome Resources disease annotations
Evidence codes: IEA electronic annotation

Associated genes (11):
- aars1 (alanyl-tRNA synthetase 1): implicated via orthology, IEA based on AARS1 (Hsa)
- acer3 (alkaline ceramidase 3): implicated via orthology, IEA based on YDC1 (Sce), YPC1 (Sce)
- clcn2 (chloride voltage-gated channel 2): implicated via orthology, IEA based on Clcn2 (Mmu)
- dars2 (aspartyl-tRNA synthetase 2, mitochondrial): implicated via orthology, IEA based on MSD1 (Sce)
- eif2s1 (eukaryotic translation initiation factor 2 subunit alpha): implicated via orthology, IEA based on SUI2 (Sce)
- eif2s2 (eukaryotic translation initiation factor 2 subunit beta): implicated via orthology, IEA based on SUI3 (Sce)
- eif2s3 (eukaryotic translation initiation factor 2 subunit gamma): implicated via orthology, IEA based on GCD11 (Sce)
- fbp2 (fructose-bisphosphatase 2): implicated via orthology, IEA based on FBP2 (Hsa)
- LOC100491668 (eukaryotic translation initiation factor 2 subunit 1): implicated via orthology, IEA based on SUI2 (Sce)
- polr1d.2 (RNA polymerase I and III subunit D, gene 2): implicated via orthology, IEA based on RPC19 (Sce)
- sdha (succinate dehydrogenase complex subunit A, flavoprotein (Fp)): implicated via orthology, IEA based on SDH1 (Sce)

Further genes annotated to more specific terms (70):
aars2, abcd1, abcd2, abcd3, acbd5, acox1, acsbg1, acsbg2, aimp1, aimp2, aqp4, aspa, atp11a, cldn11, cnp, csf1r, cst8, degs1, eif2b1, eif2b2, eif2b3, eif2b4, eif2b5, elovl1, elovl7,
eprs1, gjc2, gprc5b, hepacam, hikeshi, hspd1, htra1, htra4, hycc1, hycc2, lamb1, lmnb1, LOC100487834, LOC100491214, LOC100494563, LOC100498318, mal, mlc1, mmp2, mmp9.2, nkx6-2, notch3, pex5, plp1, polr1a,
polr1c, polr3a, polr3b, polr3k, pycr1, rars1, rnaset2, rnf220, slc35b2, sod2, timp1, tmem106b, tmem163, tmem63a, tubb4a, ufm1, vps11, XB22041735, XB5862139, XB990108

Disease: leukodystrophy
A cerebral degeneration characterized by dysfunction of the white matter of the brain.
Identifier: DOID:10579
Parent terms: is a cerebral degeneration
Child terms with annotated genes: adult onset demyelinating leukodystrophy (1); hypomyelinating leukodystrophy (32); leukoencephalopathy with vanishing white matter (5); progressive leukoencephalopathy with ovarian failure (1); adult-onset leukoencephalopathy without lacunae (1); early childhood-onset progressive leukodystrophy (1); autosomal dominant adult-onset leukodystrophy without amyloid angiopathy (3); spastic ataxia 8 (1); megalencephalic leukoencephalopathy with subcortical cysts (5); adult-onset leukoencephalopathy with axonal spheroids and pigmented glia (1); retinal dystrophy with leukodystrophy (1); RNASET2-deficient cystic leukoencephalopathy (1); adrenoleukodystrophy (13); CADASIL (3); Canavan disease (2)
